Gene set: rod
Organism: Homo sapiens
Source: Harmonizome dataset GeneRIF Biological Term Annotations
Set type: biological term
Association: gene-biological term associations from literature-supported statements describing functions of genes
Measurement: association by literature curation

Genes (71):
- DBT (dihydrolipoamide branched chain transacylase E2)
- PHLPP1 (PH domain and leucine rich repeat protein phosphatase 1)
- RHO (rhodopsin)
- SLC1A2 (solute carrier family 1 member 2)
- CFAP418 (cilia and flagella associated protein 418)
- NR2E3 (nuclear receptor subfamily 2 group E member 3)
- IMPDH1 (inosine monophosphate dehydrogenase 1)
- KRT1 (keratin 1)
- KRT8 (keratin 8)
- TTN (titin)
- VSX1 (visual system homeobox 1)
- MYH7 (myosin heavy chain 7)
- KRT14 (keratin 14)
- CRX (cone-rod homeobox)
- VSX2 (visual system homeobox 2)
- KNTC1 (kinetochore associated 1)
- GNAT2 (G protein subunit alpha transducin 2)
- RPGRIP1 (RPGR interacting protein 1)
- KRT3 (keratin 3)
- ZWILCH (zwilch kinetochore protein)
- CHM (CHM Rab escort protein)
- KRT5 (keratin 5)
- COL13A1 (collagen type XIII alpha 1 chain)
- CEP290 (centrosomal protein 290)
- RPE65 (retinoid isomerohydrolase RPE65)
- ACTN1 (actinin alpha 1)
- GRB14 (growth factor receptor bound protein 14)
- GUCA1A (guanylate cyclase activator 1A)
- PHLPP2 (PH domain and leucine rich repeat protein phosphatase 2)
- KRT9 (keratin 9)
- GFAP (glial fibrillary acidic protein)
- RDH8 (retinol dehydrogenase 8)
- PTPN1 (protein tyrosine phosphatase non-receptor type 1)
- MEF2C (myocyte enhancer factor 2C)
- GUCY2D (guanylate cyclase 2D, retinal)
- USH2A (usherin)
- UNC119 (unc-119 lipid binding chaperone)
- ZFYVE9 (zinc finger FYVE-type containing 9)
- CLRN1 (clarin 1)
- MYH10 (myosin heavy chain 10)
- DDIT3 (DNA damage inducible transcript 3)
- PDLIM3 (PDZ and LIM domain 3)
- VIM (vimentin)
- CNGB1 (cyclic nucleotide gated channel subunit beta 1)
- NDC80 (NDC80 kinetochore complex component)
- RYR1 (ryanodine receptor 1)
- ACTB (actin beta)
- HTR4 (5-hydroxytryptamine receptor 4)
- DMD (dystrophin)
- ABCA4 (ATP binding cassette subfamily A member 4)
- PDXP (pyridoxal phosphatase)
- LIF (LIF interleukin 6 family cytokine)
- CABP4 (calcium binding protein 4)
- RPGR (retinitis pigmentosa GTPase regulator)
- DES (desmin)
- PDE6B (phosphodiesterase 6B)
- TLN1 (talin 1)
- EDEM1 (ER degradation enhancing alpha-mannosidase like protein 1)
- INSR (insulin receptor)
- PDE6A (phosphodiesterase 6A)
- HSPA5 (heat shock protein family A (Hsp70) member 5)
- MYH11 (myosin heavy chain 11)
- LMNA (lamin A/C)
- ADGRV1 (adhesion G protein-coupled receptor V1)
- VCL (vinculin)
- P2RX7 (purinergic receptor P2X 7)
- KCNV2 (potassium voltage-gated channel modifier subfamily V member 2)
- AIPL1 (AIP like 1 HSP90 co-chaperone)
- CNGA3 (cyclic nucleotide gated channel subunit alpha 3)
- CFL1 (cofilin 1)
- POC1B (POC1 centriolar protein B)
